W54011
Homo sapiens, Probes & Drugs

Targets (4):
- C5AR1 (complement C5a receptor 1): antagonist; biochemical pActivity 8.7; cellular pActivity 8.52
- GPR183 (G protein-coupled receptor 183): cellular pActivity 5.46
- ADGRF1 (adhesion G protein-coupled receptor F1): cellular pActivity 5.69
- GPR65 (G protein-coupled receptor 65): cellular pActivity 5.47
